Pathway: IL6
Organism: Rattus norvegicus
Source: NetPath, Enrichment Map gene sets
Note: members projected from human orthologs

Genes (65):
Stat1, Sgk1, Ncoa1, Prkcd, Il6, Ptpn11, Gab2, Plcg1, Map2k6, Erbb3, Rb1, Akt1, Cbl, Cd40, Map3k7, Map2k2, Hck, Eif2a, Hdac1, Pik3r1, Rac1, Foxo1, Map2k4, Eif4e, Vav1,
Stat5a, Erbb2, Hspb1, Pias3, Crebbp, Mapk8, Ptk2b, Ar, Il6r, Foxo3, Il6st, Hsp90aa1, Daxx, Socs3, Mapk1, Mapk14, Bad, Gsk3b, Foxo4, Pik3r2, Bmx, Jak1, Nlk, Grb2, Fos,
Stat3, Nfkb1, Gab1, Map2k1, Fyn, Btk, Mapk3, Jun, Fgr, Cdk9, Stat5b, Lyn, Eif4ebp1, Shc1, Map3k4
